UDP phosphatase activity
Homo sapiens, Harmonizome dataset GO Molecular Function Annotations 2025

Link: http://amigo.geneontology.org/amigo/term/GO:0045134
Set type: molecular function
Association: gene-molecular function associations from curated gene annotations
Measurement: association by literature curation

Genes (9):
ENTPD7, ENTPD4, ENTPD1, ENTPD8, ENTPD3, ENTPD2, ENTPD5, ENTPD6, CANT1
